methionyl-initiator methionine tRNA binding
Gallus gallus, Gene Ontology annotations

Binding to methionine-initiator methionine tRNA.

Identifier: GO:1990856
Parent terms: is a tRNA binding
Aspect: molecular function
Evidence codes: ISS sequence or structural similarity

Genes annotated directly (1):
- EIF2S3 (eukaryotic translation initiation factor 2 subunit gamma): enables, ISS
